Transcription factor: HCM1 (Hcm1p)
Species: Saccharomyces cerevisiae
Database: TFLink, small-scale evidence

Targets (24):
- ADR1 (DNA-binding transcription factor ADR1): quantitative reverse transcription pcr [Yeastract]; PMID 23481038, 24170807
- BNA2 (dioxygenase BNA2): quantitative reverse transcription pcr [Yeastract]; PMID 23481038, 24170807
- BNA4 (kynurenine 3-monooxygenase): quantitative reverse transcription pcr [Yeastract]; PMID 23481038, 24170807
- CIN8 (kinesin motor protein CIN8): chromatin immunoprecipitation array,chromatin immunoprecipitation assay,nuclease assay,quantitative reverse transcription pcr [Yeastract]; PMID 24835838, 12464632, 24714560, 16912276, 24170807
- CTA1 (catalase A): quantitative reverse transcription pcr [Yeastract]; PMID 24835838, 24170807
- CTT1 (catalase T): quantitative reverse transcription pcr [Yeastract]; PMID 24835838, 24170807
- DSN1 (MIND complex subunit DSN1): nuclease assay [Yeastract]; PMID 16912276, 24170807
- FKH1 (forkhead family transcription factor FKH1): nuclease assay,quantitative pcr,quantitative reverse transcription pcr [Yeastract]; PMID 16912276, 24835838, 24170807, 29519938
- FKH2 (forkhead family transcription factor FKH2): array technology/partial DNA sequence identification by hybridization,nuclease assay,quantitative pcr,quantitative reverse transcription pcr [Yeastract]; PMID 24835838, 16912276, 20385592, 29519938, 24170807
- GAD1 (glutamate decarboxylase GAD1): chromatin immunoprecipitation array,quantitative reverse transcription pcr [Yeastract]; PMID 23481038, 24835838, 12464632, 24170807
- HSP26 (chaperone protein HSP26): quantitative reverse transcription pcr [Yeastract]; PMID 23481038, 24170807
- HXK1 (hexokinase 1): quantitative reverse transcription pcr [Yeastract]; PMID 23481038, 24170807
- KIP1 (Kip1p): fluorescence microscopy [Yeastract]; PMID 24170807, 27010670
- NDD1 (Ndd1p): array technology/partial DNA sequence identification by hybridization,chromatin immunoprecipitation assay,nuclease assay [Yeastract]; PMID 16912276, 20385592, 24714560, 24170807
- PUT1 (proline dehydrogenase): quantitative reverse transcription pcr [Yeastract]; PMID 23481038, 24170807
- RTS2 (Rts2p): chromatin immunoprecipitation array,quantitative reverse transcription pcr [Yeastract]; PMID 24835838, 12464632, 24170807
- SOD1 (superoxide dismutase SOD1): quantitative reverse transcription pcr [Yeastract]; PMID 24835838, 24170807
- SOD2 (superoxide dismutase SOD2): quantitative reverse transcription pcr [Yeastract]; PMID 24835838, 24170807
- SPC110 (Spc110p): northern blot [Yeastract]; PMID 24170807, 9920414
- SPC34 (Spc34p): chromatin immunoprecipitation assay,nuclease assay [Yeastract]; PMID 16912276, 24714560, 24170807
- VMA1 (H(+)-transporting V1 sector ATPase subunit A): reverse transcription pcr [Yeastract]; PMID 24170807, 29519938
- VMA6 (H(+)-transporting V0 sector ATPase subunit d): reverse transcription pcr [Yeastract]; PMID 24170807, 29519938
- VMA8 (H(+)-transporting V1 sector ATPase subunit D): reverse transcription pcr [Yeastract]; PMID 24170807, 29519938
- WHI5 (transcriptional repressor WHI5): quantitative reverse transcription pcr,tag visualisation by enzyme assay [Yeastract]; PMID 16912276, 24835838, 24170807
